# sperm capacitation

Organism: Danio rerio
Source: Gene Ontology annotations
Aspect: biological process
Evidence codes: IBA biological aspect of ancestor; IMP mutant phenotype

A process required for sperm to reach fertilization competence. Sperm undergo an incompletely understood series of morphological and molecular maturational processes, termed capacitation, involving, among other processes, protein tyrosine phosphorylation and increased intracellular calcium.

Genes annotated directly (4):
- abhd2a (abhydrolase domain containing 2, acylglycerol lipase a): involved in, IBA
- abhd2b (abhydrolase domain containing 2, acylglycerol lipase b): involved in, IBA
- igf3 (insulin-like growth factor 3): acts upstream of or within, IMP PMID:28645700
- ropn1l (rhophilin associated tail protein 1-like): involved in, IBA

Identifier: GO:0048240
Parent terms: is a developmental process involved in reproduction; is a cellular process involved in reproduction in multicellular organism; is a cell maturation; part of spermatid development
